Organism: Homo sapiens
Source: HGNC gene groups

Members (15):
MOG, BTNL2, BTN2A3P, BTNL9, BTN3A2, BTNL8, BTNL10P, ERMAP, BTN2A1, SKINT1L, BTNL3, BTN3A1, BTN2A2, BTN1A1, BTN3A3

Gene group: Butyrophilins (BTN)
Butyrophilin is a family of proteins.  Butyrophilin (Btn) genes constitute a subgroup of at least 10 genes in the Ig superfamily identified in human, mouse, cow, goat and other species.   The eponymous Btn gene (BTN1A1 in humans; Btn1a1 in mouse) is highly expressed in the secretory epithelium of the mammary gland during lactation. Other homologues are predominantly expressed in skeletal muscle and the intestine and erythroid cells. In contrast, BTN2A1 and 2 and BTN3A1, 2, and 3 are widely expressed in many tissues, suggesting that the structural domains of Btn proteins may have both universal and tissue-specific functions.
Identifier: HGNC group 458
